# Jacobsen Syndrome

Organism: Rattus norvegicus
Source: Alliance of Genome Resources disease annotations
Evidence codes: IEA electronic annotation

A chromosomal deletion syndrome that is characterized by growth retardation, psychomotor retardation, distinctive facial features, skeletal abnormalities, and isoimmune thrombocytopenia that has material basis in deletion of terminal chromosome 11q.

Associated genes (3):
- Fez1 (fasciculation and elongation protein zeta 1): implicated via orthology, IEA based on Unc-76 (Dme)
- Fez2 (fasciculation and elongation protein zeta 2): implicated via orthology, IEA based on Unc-76 (Dme)
- Jam3 (junctional adhesion molecule 3): implicated via orthology, IEA based on Jam3 (Mmu)

Identifier: DOID:0111723
Synonyms: 11q23 deletion disorder; 11q deletion disorder; 11q deletion syndrome; 11q terminal deletion disorder; chromosome 11q deletion syndrome; Jacobsen distal 11q deletion syndrome
Parent terms: is a chromosomal deletion syndrome; is a thrombocytopenia
